Organism: Drosophila melanogaster
Source: FlyEnrichr library GO Biological Process GeneRIF Predicted zscore
Set type: genes predicted for the term from their co-expression with genes already linked to it

Genes (37):
AGO2, CalpA, cpa, cpb, egr, EndoGI, Ets21C, fs(1)Yb, Hem, Jra, Ku80, kuz, l(2)gd1, loco, MAPk-Ak2, mTerf3, mys, Nup98-96, p38a, Pak3, Patronin, PGRP-LF, Pngl, ppk28, Pvr,
Rab6, Ret, RNaseZ, Sec6, Septin2, Shc, shrb, Socs36E, spi, sqh, Swip-1, Tre1

Gene set: response to UV (GO:0009411)
